Cdk7 (cyclin dependent kinase 7)
Mus musculus, TransmiR v3, ChIP-seq

Level 1: binding at a predicted promoter (1):
mmu-mir-6236
